Kinase: TEC (tec protein tyrosine kinase)
Organism: Homo sapiens
Source: KEA3, PhosD.All library
Content: substrates predicted by PhosD

Predicted substrates (66):
ABL1, ARHGEF12, ASAP1, BIN1, BLNK, BMX, BTK, CBL, CBLB, CRK, CSK, DAPP1, DOK1, EGFR, ERBB2, FYN, GAB1, GRB2, HCK, IRAK1, ITK, JAK1, JAK2, KDR, KIT,
LYN, MET, MYLK2, PAK1, PIK3R1, PIK3R2, PIK3R3, PIM1, PLCG1, PLCG2, PRKCA, PRKCB, PRKCE, PRKCQ, PRKCZ, PRKD1, PSTPIP1, PTK2, PTPN12, PTPN18, PTPN21, PTPRB, PTPRG, PTPRJ, PTPRK,
PTPRO, RPS6KB1, RPS6KB2, SH2B2, SHC1, SOCS1, SPTA1, SRC, STAP1, STAT1, STAT3, STAT5A, SYK, TEC, VAV1, WAS
